# resistance to chemicals: decreased (neomycin: 32 ug/ml))

Organism: Saccharomyces cerevisiae S288C
Source: Saccharomyces Genome Database phenotype annotations

Genes whose perturbation gives this phenotype (1):
- 15S_RRNA (15S ribosomal RNA): reduction of function, classical genetics PMID:25898254

Parent terms: is a resistance to chemicals: decreased
